GO term: tripeptidase activity
Species: Candida tropicalis MYA-3404
Database: Gene Ontology annotations
Description: Catalysis of the hydrolysis of a tripeptide.
Identifier: GO:0034701
Parent terms: is a exopeptidase activity
Aspect: molecular function
Evidence codes: IEA electronic annotation

Genes annotated directly (1):
- CTRG_06046 (metallodipeptidase): enables, IEA
